# ZNF718 (zinc finger protein 718)

Organism: Homo sapiens
Source: ChEA3 tissue library, circulatory
Content: genes co-expressed with the factor in samples of this tissue

Co-expressed genes (300):
DDX17, AAK1, ARID1B, STAG2, PHIP, MAVS, FCHO2, ZBTB44, KANSL1, ZFP14, LRRC37BP1, PEX26, ZNF8, PHC3, TRIM13, PFN1P2, FOXP1, MPV17L, EPM2AIP1, TNRC6B, NFIB, INTS6, KRABD5, DIP2A, ZNF678,
PTEN, DCP2, RREB1, NPEPPS, USP49, CREBZF, RPS6KA5, SCAF11, PDS5B, ZNF431, N4BP2L2, MBTD1, ABRAXAS1, ELK4, LIFR, ZNF445, CNOT6L, LCORL, SHOC1, MED28, NFAT5, RBM12B, ZNF440, NKTR, ZBTB25,
TAS2R64P, RP11-22B10.3, YIPF4, PLEKHA1, ZNF708, ZNF506, UBXN7, LCN15, JAK3, HAPSTR1, PDSS1P1, CELF2, ATXN3, TTC7B, HNRNPA1P76, APOL4, BAZ2B, DISC1, DGKH, ARL17A, CROCCP3, E2F5, GMCL1, ZNF785, FCRL1,
HMBOX1, CREB1, MBD5, GPR18, NUFIP2, UBN2, RBL2, PNISR, ICE2, BRWD1, SMAD4, IRAK4, PROX1, POU2F1, ATRX, AGO3, SMAD2, GAB3, GPR83, RP11-182I10.1, PHYKPL, ZNF680, TXLNGY, AFF1, HACE1,
COL10A1, DNAJB14, NPIPB5, QKI, RBM41, EXOSC6, DMTF1, HOOK3, POU5F2, C15orf40, BTBD9, HELB, EPB41L4A, ANKRD20A8P, PDE6A, N4BP2, TCF4, USP8, RFX3, SUZ12P1, SERPINA10, CYB5R5, NIBAN3, MDM4, ARL17B,
RILPL1, ATOSA, SLC25A37, TCEANC2, RPL32P3, SLC35A3, SMG1, ZBTB37, SYT15, ZNF207, ARGFXP2, RP11-74M13.4, ZNF714, ANKRD20A19P, ZNF75D, SPDYE16, ACSM2B, CTD-2245F17.3, STXBP4, NPIPB9, ATM, RGSL1, ZNF587, NIPBL, KLRD1,
TRIM33, SHPRH, BPTF, NEGR1, JAK2, PIAS1, RP11-995C19.2, AQP7, FAM241A, CHRM5, KANSL1L, LIMD1, FOXN3, BKGD, KCNJ13, PIKFYVE, B3GALNT1P1, AC008132.13, ATAD2B, ZC3H11A, PHF20L1, ROCK2, LHFPL5, SYT16, CTD-2193P3.1,
SLC35E3, RP11-381O7.3, GADL1, DLEU1, CLMN, MAK, KLF8, ABI2, NAA16, TASOR, USF3, CEBPZOS, L3MBTL1, FBXL20, TXNIP, RP11-1023L17.1, SNRPGP18, PZP, UGT1A1, ZMYM2, HNRNPA1P54, TMEM63A, BTNL9, RP11-203I2.2, TIGD1,
RP11-473O4.1, LRRTM2, ZNF254, LRRC37A3, WASH5P, OGT, DNASE1, GAPDHP72, ZNF26, TTC28, ARL10, GLB1L3, AC008072.1, ZNF37A, KBTBD11, KIAA0825, PIAS2, FBXL18, SPDYE5, CBR4, GOLGA5P1, FKBP5, GPR160, MYO15B, HECA,
WTIP, ZNF43, SERINC5, FNDC9, ARIH1, ZC3H11D, DENND6A, LRIG2, GATAD1, AC092881.1, NR2C2, DHFR2, ZNF37BP, RP11-308D16.2, CD47, ZNRF2, HLA-DQA1, ZNF493, PCDHA4, ZNF439, MYORG, KCNA2, FNTA, DCAF10, RP11-597D13.7,
RESF1, RP11-646I6.3, IKBKB, KBTBD6, AEBP2, ZNF562, PDZD8, PAPOLA, ZNF347, INO80D, RP11-648O15.1, B4GALNT2, ASPA, MS4A4E, SZT2, RP3-449O17.1, TRIM56, CFAP92, ZNF280D, STRN, SPDYE1, RP11-307A17.2, KAT6A, DDHD1, RP11-169L17.3,
DCHS2, HSPE1P13, PLXDC1, ATP5MC2P3, PTAR1, CTDSPL2, ZNF891, RIPOR2, OPHN1, ZNF250, AP000769.1, FXYD6, ZNF780B, SH3BP2, POLR2J3, LRCH3, RP11-124L9.2, HSD17B2, CCDC30, C2orf81, TLDC2, TMEM106B, STOM, ZNF791, TVP23A
